Organism: Mus musculus
Source: Gene Ontology annotations
Aspect: biological process
Evidence codes: IBA biological aspect of ancestor; IEA electronic annotation; ISO sequence orthology; ISS sequence or structural similarity

Genes annotated directly (2):
- Cars1: involved in, IEA; ISS; IBA; ISO
- Cars2: involved in, IEA; IBA; ISO

GO term: cysteinyl-tRNA aminoacylation
The process of coupling L-cysteine to cysteinyl-tRNA, catalyzed by cysteinyl-tRNA synthetase. A cysteinyl-tRNA synthetase is a class-I synthetase. The activated amino acid is transferred to the 2'-OH group of a cysteine-accepting tRNA. The 2'-O-aminoacyl-tRNA will ultimately migrate to the 3' position via transesterification.
Identifier: GO:0006423
Parent terms: is a tRNA aminoacylation for protein translation
